Organism: Homo sapiens
Source: miEAA, NPInter mature

microRNAs (23):
- hsa-miR-106a-3p
- hsa-miR-1245a
- hsa-miR-1294
- hsa-miR-135b-3p
- hsa-miR-136-3p
- hsa-miR-138-2-3p
- hsa-miR-2276-3p
- hsa-miR-296-3p
- hsa-miR-300
- hsa-miR-30d-3p
- hsa-miR-371a-3p
- hsa-miR-373-3p
- hsa-miR-374b-3p
- hsa-miR-377-3p
- hsa-miR-381-3p
- hsa-miR-410-3p
- hsa-miR-4273
- hsa-miR-466
- hsa-miR-518a-3p
- hsa-miR-527
- hsa-miR-570-3p
- hsa-miR-616-3p
- hsa-miR-627-5p

microRNA set: MSL2
